microRNA set: HDLBP
Species: Homo sapiens
Database: miEAA, NPInter mature

microRNAs (21):
- hsa-miR-1249-3p
- hsa-miR-1306-3p
- hsa-miR-143-3p
- hsa-miR-192-3p
- hsa-miR-2114-3p
- hsa-miR-212-5p
- hsa-miR-215-5p
- hsa-miR-3198
- hsa-miR-326
- hsa-miR-330-3p
- hsa-miR-374b-3p
- hsa-miR-4294
- hsa-miR-4309
- hsa-miR-4770
- hsa-miR-485-3p
- hsa-miR-548d-5p
- hsa-miR-6088
- hsa-miR-615-3p
- hsa-miR-6884-5p
- hsa-miR-760
- hsa-miR-877-3p
